GOBP_ACROSOMAL_VESICLE_EXOCYTOSIS
Mus musculus, MSigDB 2026.2.Mm, GO biological process

acrosomal vesicle exocytosis

Exact source: GO:0060478

Members (9):
- Syt6 (synaptotagmin VI)
- Rab3a (RAB3A, member RAS oncogene family)
- Stxbp1 (syntaxin binding protein 1)
- Gpx5 (glutathione peroxidase 5)
- Unc13b (unc-13 homolog B)
- Hyal3 (hyaluronoglucosaminidase 3)
- Rims1 (regulating synaptic membrane exocytosis 1)
- Eqtn (equatorin, sperm acrosome associated)
- Zp3 (zona pellucida glycoprotein 3)
